Organism: Macaca mulatta
Source: Gene Ontology annotations
Aspect: biological process
Evidence codes: IBA biological aspect of ancestor; IEA electronic annotation

Genes annotated directly (1):
- MTG1 (mitochondrial ribosome associated GTPase 1): involved in, IEA

Genes annotated directly: involved in, IBA (5):
- A0A5F8AC01
- ODC1 (ornithine decarboxylase 1)
- LOC705256 (antizyme inhibitor 2-like)
- AZIN2 (antizyme inhibitor 2)
- AZIN1 (antizyme inhibitor 1)

GO term: putrescine biosynthetic process
The chemical reactions and pathways resulting in the formation of putrescine, 1,4-diaminobutane; putrescine can be synthesized from arginine or ornithine and is the metabolic precursor of spermidine and spermine.
Identifier: GO:0009446
Synonyms: putrescine anabolism; putrescine biosynthesis; putrescine formation; putrescine synthesis
Parent terms: is a polyamine biosynthetic process; is a putrescine metabolic process
